Curated gene-disease associations, DisGeNET
Organism: Homo sapiens
Each line gives the genes, then the name.

KCNQ2 -> Benign neonatal epilepsy
STK11 -> Benign neoplasm of testis
CACNA1A -> Benign paroxysmal torticollis of infancy
GP1BA, GP1BB, GP9 -> Bernard-Soulier Syndrome
GP9 -> Bernard-Soulier Syndrome, Type C
NCF1 -> Berry Aneurysm
HBB -> Beta Thalassemia, Dominant Inclusion Body Type
HBB -> Beta thalassemia intermedia
HIBCH -> Beta-Hydroxyisobutyryl CoA Deacylase Deficiency
UPB1 -> Beta-Ureidopropionase Deficiency
FREM1 -> Bifid Nose With Or Without Anorectal And Renal Anomalies
FREM1 -> Bifid Nose, Autosomal Dominant
FREM1 -> Bifid Nose, Autosomal Recessive
FREM1 -> Bifid nose
HSD17B4, EHHADH -> Bifunctional peroxisomal enzyme deficiency
HNF1B -> Bilateral Multicystic Dysplastic Kidneys
NPY -> Bilateral Nasal Obstruction
FLNA, NEDD4L, ERMARD -> Bilateral Periventricular Nodular Heterotopia
RFC1 -> Bilateral Vestibulopathy
PAX2, PBX1 -> Bilateral renal hypoplasia
SLC10A2 -> Bile Acid Malabsorption, Primary
CYP7B1, CYP7A1 -> Bile Acid Synthesis Defect, Congenital, 3
FECH, MAGEE1 -> Bile Duct Diseases
EGFR, ZNF667-AS1 -> Bile Duct Neoplasms
SLC27A5 -> Bile acid CoA ligase deficiency and defective amidation
HSD3B7 -> Bile acid synthesis defect, congenital, 1
AKR1D1 -> Bile acid synthesis defect, congenital, 2
AMACR -> Bile acid synthesis defect, congenital, 4
EGFR, PTPN3, ZNF667-AS1 -> Bile duct carcinoma
GPC1, HAMP -> Biliary Atresia
ELF3, PRKACB -> Biliary Tract Cancer
CFC1 -> Biliary atresia with splenic malformation syndrome
EFHD2 -> Binge Drinking
CNR1 -> Binge eating disorder
SDHAF1 -> Binswanger Disease
BTD -> Biotinidase Deficiency
SMS -> Bipolar II disorder
HLA-A -> Birdshot chorioretinopathy
KCNK9 -> Birk-Barel Mental Retardation Dysmorphism Syndrome
TP63, ISL1 -> Bladder Exstrophy
